Curated Gene Ontology annotations of one organism
Evidence codes: EXP inferred from experiment; ISS sequence or structural similarity

NAD binding (molecular function, GO:0051287)
- gap (Glyceraldehyde-3-phosphate dehydrogenase): enables, ISS

fructose-bisphosphate aldolase activity (molecular function, GO:0004332)
- cbbA (Fructose-bisphosphate aldolase): enables, EXP PMID:8550527

glyceraldehyde-3-phosphate dehydrogenase (NAD+) (phosphorylating) activity (molecular function, GO:0004365)
- gap: enables, ISS

ribulose-bisphosphate carboxylase activity (molecular function, GO:0016984)
- cbbL (Ribulose bisphosphate carboxylase large chain): enables, EXP PMID:9882445

transketolase activity (molecular function, GO:0004802)
- tkt (Transketolase 1): enables, ISS
- cbbT (Transketolase 2): enables, EXP PMID:8550527

Organism: Xanthobacter flavus
